Colon_Barrier07_24genes
Homo sapiens, GeneSigDB

Table 5. Overexpressed genes in patients who remained disease free

Tissue: Colon
Study organism: Human
Platform: affy_U133A
Source paper: PMID 17043639, Table51

Genes (18):
- CITED2 (Cbp/p300 interacting transactivator with ED-rich tail 2)
- BSG (basigin (Ok blood group))
- MX2 (MX dynamin like GTPase 2)
- FOXJ3 (forkhead box J3)
- KCNAB1 (potassium voltage-gated channel subfamily A regulatory beta subunit 1)
- ACOT11 (acyl-CoA thioesterase 11)
- ARHGAP33 (Rho GTPase activating protein 33)
- NUCB1 (nucleobindin 1)
- ASB13 (ankyrin repeat and SOCS box containing 13)
- NDFIP1 (Nedd4 family interacting protein 1)
- CTSA (cathepsin A)
- STAT2 (signal transducer and activator of transcription 2)
- TSPAN7 (tetraspanin 7)
- EPPK1 (epiplakin 1)
- BTBD2 (BTB domain containing 2)
- AC004410.1
- CDK10 (cyclin dependent kinase 10)
- TLE5 (TLE family member 5, transcriptional modulator)
